# NPAS2

Organism: Homo sapiens
Source: miEAA, miRTarBase mature

microRNAs (4):
hsa-miR-17-5p, hsa-miR-335-5p, hsa-miR-484, hsa-miR-93-5p
